bipolar disorder
Xenopus laevis, Alliance of Genome Resources disease annotations

A mood disorder that involves alternating periods of mania and depression.

Identifier: DOID:3312
Synonyms: bipolar affective disorder; bipolar affective psychoses; bipolar affective psychosis; bipolar and related disorders; bipolar depression; bipolar disorder manic phase
Parent terms: is a mood disorder
Evidence codes: IEA electronic annotation

Associated genes (83):
- atp1a3.S (ATPase, Na+/K+ transporting, alpha 3 polypeptide S homeolog): implicated via orthology, IEA based on ATP1A3 (Hsa)
- ptgs2.S (prostaglandin-endoperoxide synthase 2S homeolog): marker via orthology, IEA based on PTGS2 (Hsa)
- tnfrsf11b.L (tumor necrosis factor receptor superfamily member 11b L homeolog): marker via orthology, IEA based on TNFRSF11B (Hsa)
- adipoq.S (adiponectin, C1Q and collagen domain containing S homeolog): marker via orthology, IEA based on ADIPOQ (Hsa)
- chrnb3.L (cholinergic receptor, nicotinic beta 3 L homeolog): implicated via orthology, IEA based on CHRNB3 (Hsa)
- akt1.L (AKT serine/threonine kinase 1 L homeolog): implicated via orthology, IEA based on AKT1 (Hsa)
- slc18a1.L (solute carrier family 18 member A1 L homeolog): implicated via orthology, IEA based on SLC18A1 (Hsa)
- ncam1.S (neural cell adhesion molecule 1 S homeolog): implicated via orthology, IEA based on NCAM1 (Hsa)
- comt.L (catechol-O-methyltransferase L homeolog): implicated via orthology, IEA based on COMT (Hsa)
- mbl2.L (mannose binding lectin 2 L homeolog): implicated via orthology, IEA based on MBL2 (Hsa)
- ngf.S (nerve growth factor S homeolog): implicated via orthology, IEA based on NGF (Hsa)
- l1cam.S (L1 cell adhesion molecule S homeolog): marker via orthology, IEA based on L1CAM (Hsa)
- comt.2.S (catechol-O-methyltransferase gene 2 S homeolog): implicated via orthology, IEA based on COMT (Hsa)
- gad1.S (glutamate decarboxylase 1 S homeolog): implicated via orthology, IEA based on GAD1 (Hsa)
- syne1.S (spectrin repeat containing, nuclear envelope 1 S homeolog): implicated via orthology, IEA based on SYNE1 (Hsa)
- cdc42.S (cell division cycle 42 S homeolog): marker via orthology, IEA based on CDC42 (Hsa)
- ptgs2.L (prostaglandin-endoperoxide synthase 2 L homeolog): marker via orthology, IEA based on PTGS2 (Hsa)
- rap1gap.L (RAP1 GTPase activating protein L homeolog): marker via orthology, IEA based on RAP1GAP (Hsa)
- syne1.L (spectrin repeat containing, nuclear envelope 1 L homeolog): implicated via orthology, IEA based on SYNE1 (Hsa)
- ddc.S (dopa decarboxylase S homeolog): implicated via orthology, IEA based on DDC (Hsa)
- ntrk2.S (neurotrophic receptor tyrosine kinase 2 S homeolog): marker via orthology, IEA based on NTRK2 (Hsa)
- ngf.L (nerve growth factor L homeolog): implicated via orthology, IEA based on NGF (Hsa)
- impa2.S (inositol(myo)-1(or 4)-monophosphatase 2 S homeolog): implicated via orthology, IEA based on IMPA2 (Hsa)
- bmal1.L (basic helix-loop-helix ARNT like 1 L homeolog): implicated via orthology, IEA based on BMAL1 (Hsa)
- ptgs1.S (prostaglandin-endoperoxide synthase 1 S homeolog): marker via orthology, IEA based on PTGS1 (Hsa)
- ppp1r1b.S (protein phosphatase 1 regulatory inhibitor subunit 1B S homeolog): implicated via orthology, IEA based on PPP1R1B (Hsa)
- slc6a4.L (solute carrier family 6 (neurotransmitter transporter), member 4 L homeolog): implicated via orthology, IEA based on SLC6A4 (Hsa)
- sstr5.L (somatostatin receptor 5 L homeolog): implicated via orthology, IEA based on SSTR5 (Hsa)
- gsk3b.L (glycogen synthase kinase 3 beta L homeolog): implicated via orthology, IEA based on GSK3B (Hsa)
- bmal1.S (basic helix-loop-helix ARNT like 1 S homeolog): implicated via orthology, IEA based on BMAL1 (Hsa)
- rap1gap.S (RAP1 GTPase activating protein S homeolog): marker via orthology, IEA based on RAP1GAP (Hsa)
- gsk3b.S (glycogen synthase kinase 3 beta S homeolog): implicated via orthology, IEA based on GSK3B (Hsa)
- slc6a4l.S (solute carrier family 6 (neurotransmitter transporter), member 4 like S homeolog): implicated via orthology, IEA based on SLC6A4 (Hsa)
- ndufs7.S (NADH:ubiquinone oxidoreductase core subunit S7 S homeolog): marker via orthology, IEA based on NDUFS7 (Hsa)
- srsf3.L (serine/arginine-rich splicing factor 3 L homeolog): marker via orthology, IEA based on SRSF3 (Hsa)
- vwf.L (von Willebrand factor L homeolog): marker via orthology, IEA based on VWF (Hsa)
- gad1.L (glutamate decarboxylase 1 L homeolog): implicated via orthology, IEA based on GAD1 (Hsa)
- chrm2.S (cholinergic receptor, muscarinic 2 S homeolog): implicated via orthology, IEA based on CHRM2 (Hsa)
- gad1.2.L (glutamate decarboxylase 1 (brain, 67kDa), gene 2 L homeolog): implicated via orthology, IEA based on GAD1 (Hsa)
- brd1.S (bromodomain containing 1 S homeolog): implicated via orthology, IEA based on BRD1 (Hsa)
- slc18a1.S (solute carrier family 18 member A1 S homeolog): implicated via orthology, IEA based on SLC18A1 (Hsa)
- ank3.S (ankyrin 3, node of Ranvier (ankyrin G) S homeolog): implicated via orthology, IEA based on ANK3 (Hsa)
- xbp1.S (X-box binding protein 1 S homeolog): implicated via orthology, IEA based on XBP1 (Hsa)
- ntrk2.L (neurotrophic receptor tyrosine kinase 2 L homeolog): marker via orthology, IEA based on NTRK2 (Hsa)
- avpr1b.S (arginine vasopressin receptor 1B S homeolog): implicated via orthology, IEA based on AVPR1B (Hsa)
- grin2a.S (glutamate receptor, ionotropic, N-methyl D-aspartate 2A S homeolog): implicated via orthology, IEA based on GRIN2A (Hsa)
- impa2.L (inositol(myo)-1(or 4)-monophosphatase 2 L homeolog): implicated via orthology, IEA based on IMPA2 (Hsa)
- snca.S (synuclein alpha S homeolog): marker via orthology, IEA based on SNCA (Hsa)
- gch1.L (GTP cyclohydrolase 1 L homeolog): implicated via orthology, IEA based on GCH1 (Hsa)
- ncam1.L (neural cell adhesion molecule 1 L homeolog): implicated via orthology, IEA based on NCAM1 (Hsa)
- cdc42.L (cell division cycle 42 L homeolog): marker via orthology, IEA based on CDC42 (Hsa)
- gabra5.S (gamma-aminobutyric acid (GABA) A receptor, alpha 5 S homeolog): implicated via orthology, IEA based on GABRA5 (Hsa)
- akt1.S (AKT serine/threonine kinase 1 S homeolog): implicated via orthology, IEA based on AKT1 (Hsa)
- tnfrsf11b.S (tumor necrosis factor receptor superfamily member 11b S homeolog): marker via orthology, IEA based on TNFRSF11B (Hsa)
- ank3.L (ankyrin 3, node of Ranvier (ankyrin G) L homeolog): implicated via orthology, IEA based on ANK3 (Hsa)
- snca.L (synuclein alpha L homeolog): marker via orthology, IEA based on SNCA (Hsa)
- brd1.L (bromodomain containing 1 L homeolog): implicated via orthology, IEA based on BRD1 (Hsa)
- slc6a4.S (solute carrier family 6 (neurotransmitter transporter), member 4 S homeolog): implicated via orthology, IEA based on SLC6A4 (Hsa)
- ndufs7.L (NADH:ubiquinone oxidoreductase core subunit S7 L homeolog): marker via orthology, IEA based on NDUFS7 (Hsa)
- adipoq.L (adiponectin, C1Q and collagen domain containing L homeolog): marker via orthology, IEA based on ADIPOQ (Hsa)
- chrm2.L (cholinergic receptor, muscarinic 2 L homeolog): implicated via orthology, IEA based on CHRM2 (Hsa)
- grin2a.L (glutamate receptor, ionotropic, N-methyl D-aspartate 2A L homeolog): implicated via orthology, IEA based on GRIN2A (Hsa)
- atp1a3.L (ATPase, Na+/K+ transporting, alpha 3 polypeptide L homeolog): implicated via orthology, IEA based on ATP1A3 (Hsa)
- chrnb3.S (cholinergic receptor, nicotinic beta 3 S homeolog): implicated via orthology, IEA based on CHRNB3 (Hsa)
- grn.L (granulin L homeolog): marker via orthology, IEA based on GRN (Hsa)
- tph2.L (tryptophan hydroxylase 2 L homeolog): marker via orthology, IEA based on TPH2 (Hsa)
- gabra5.L (gamma-aminobutyric acid (GABA) A receptor, alpha 5 L homeolog): implicated via orthology, IEA based on GABRA5 (Hsa)
- grin2b.L (glutamate receptor, ionotropic, N-methyl D-aspartate 2B L homeolog): implicated via orthology, IEA based on GRIN2B (Hsa)
- tph2.S (tryptophan hydroxylase 2 S homeolog): marker via orthology, IEA based on TPH2 (Hsa)
- gabra3.L (gama-aminobutyric acid (GABA) A receptor, alpha 3 L homeolog): implicated via orthology, IEA based on GABRA3 (Hsa)
- reln.L (reelin L homeolog): marker via orthology, IEA based on RELN (Hsa)
- sstr5.S (somatostatin receptor 5 S homeolog): implicated via orthology, IEA based on SSTR5 (Hsa)
- comt.S (catechol-O-methyltransferase S homeolog): implicated via orthology, IEA based on COMT (Hsa)
- htr2c.S (5-hydroxytryptamine (serotonin) receptor 2C, G protein-coupled S homeolog): implicated via orthology, IEA based on HTR2C (Hsa)
- per3.L (period circadian regulator 3 L homeolog): implicated via orthology, IEA based on PER3 (Hsa)
- htr2c.L (5-hydroxytryptamine (serotonin) receptor 2C, G protein-coupled L homeolog): implicated via orthology, IEA based on HTR2C (Hsa)
- ddc.L (dopa decarboxylase L homeolog): implicated via orthology, IEA based on DDC (Hsa)
- slc6a4l.L (solute carrier family 6 (neurotransmitter transporter), member 4 like L homeolog): implicated via orthology, IEA based on SLC6A4 (Hsa)
- srsf3.S (serine/arginine-rich splicing factor 3 S homeolog): marker via orthology, IEA based on SRSF3 (Hsa)
- xbp1.L (X-box binding protein 1 L homeolog): implicated via orthology, IEA based on XBP1 (Hsa)
- gch1.S (GTP cyclohydrolase 1 S homeolog): implicated via orthology, IEA based on GCH1 (Hsa)
- per3.S (period circadian regulator 3 S homeolog): implicated via orthology, IEA based on PER3 (Hsa)
- gad1.2.S (glutamate decarboxylase 1 (brain, 67kDa), gene 2 S homeolog): implicated via orthology, IEA based on GAD1 (Hsa)
